interstitial matrix
Canis lupus familiaris, Gene Ontology annotations

A type of extracellular matrix found in interstitial connective tissue, characterized by the presence of fibronectins, proteoglycans, and types I, III, V, VI, VII and XII collagens.

Identifier: GO:0005614
Parent terms: is a extracellular matrix
Child terms with annotated genes: gel phase of interstitial matrix (15); solid phase of interstitial matrix (46)
Aspect: cellular component
Evidence codes: IBA biological aspect of ancestor; IEA electronic annotation

Genes annotated directly (2):
- COL14A1 (collagen type XIV alpha 1 chain): is active in, IBA | located in, IEA
- KAZALD1 (Kazal type serine peptidase inhibitor domain 1): is active in, IBA | located in, IEA

Genes annotated directly: located in, IEA (11):
ADAMTSL4 BCAN CCDC80 COL12A1 COL20A1 ECM2 HAPLN2 NEPN VIT VWA1 VWC2

Further genes annotated to more specific terms (60):
COL16A1 LAMA1 COL6A1 COL10A1 COL9A3 THSD4 TNN OPTC ADGRE2 COL6A2 SPOCK2 IMPG1 COL5A3 COL5A2 CCN5 ELN FBN3 CCN4 COL1A2 COL8A1 SPOCK1 THBS2 COL3A1 MMRN1 TGFBI
COL28A1 MFAP5 IMPG2 HAPLN1 EMILIN3 THBS1 CCN6 SPOCK3 FBLN1 PODN LTBP3 FBLN2 OGN EPYC LUM MFAP4 MFAP2 CCN1 THBS3 COL9A1 EMILIN1 HSPG2 NYX EMILIN2 FBN2
COL5A1 FBN1 COL1A1 MATN3 LTBP1 OMD MATN1 EFEMP2 HAPLN4 TSKU
